Gene list: DNA Replication
Organism: Homo sapiens
Source: Harmonizome dataset Reactome Pathways 2024
Set type: pathway
Association: protein-pathway associations from curated pathways
Measurement: association by literature curation
The cellular metabolic process in which a cell duplicates one or more molecules of DNA. DNA replication begins when specific sequences, known as origins of replication, are recognized and bound by initiation proteins, and ends when the original DNA molecule has been completely duplicated and the copies topologically separated. The unit of replication usually corresponds to the genome of the cell, an organelle, or a virus. The template for replication can either be an existing DNA molecule or RNA. (Gene Ontology, GO_0006260)
Link: https://reactome.org/PathwayBrowser/#/R-HSA-69306

Genes (143):
- CCNE1 (cyclin E1)
- MCM2 (minichromosome maintenance complex component 2)
- RPA3 (replication protein A3)
- LIG1 (DNA ligase 1)
- POLD4 (DNA polymerase delta 4, accessory subunit)
- ANAPC16 (anaphase promoting complex subunit 16)
- MCM6 (minichromosome maintenance complex component 6)
- MCM4 (minichromosome maintenance complex component 4)
- CDC16 (cell division cycle 16)
- ANAPC7 (anaphase promoting complex subunit 7)
- H2BC21 (H2B clustered histone 21)
- RPA1 (replication protein A1)
- PCNA (proliferating cell nuclear antigen)
- MCM10 (minichromosome maintenance 10 replication initiation factor)
- PSMC6 (proteasome 26S subunit, ATPase 6)
- H2AC4 (H2A clustered histone 4)
- CDC27 (cell division cycle 27)
- H2BC3 (H2B clustered histone 3)
- GINS2 (GINS complex subunit 2)
- H2BC15 (H2B clustered histone 15)
- H2BC13 (H2B clustered histone 13)
- PSMA1 (proteasome 20S subunit alpha 1)
- CCNA2 (cyclin A2)
- CDK2 (cyclin dependent kinase 2)
- POLA2 (DNA polymerase alpha 2, accessory subunit)
- UBE2S (ubiquitin conjugating enzyme E2 S)
- ANAPC1 (anaphase promoting complex subunit 1)
- H2BC14 (H2B clustered histone 14)
- H3C15 (H3 clustered histone 15)
- UBE2C (ubiquitin conjugating enzyme E2 C)
- UBA52 (ubiquitin A-52 residue ribosomal protein fusion product 1)
- CDT1 (chromatin licensing and DNA replication factor 1)
- ORC5 (origin recognition complex subunit 5)
- SEM1 (SEM1 26S proteasome subunit)
- H2BC5 (H2B clustered histone 5)
- PSMB6 (proteasome 20S subunit beta 6)
- KPNA1 (karyopherin subunit alpha 1)
- RPS27A (ribosomal protein S27a)
- RFC4 (replication factor C subunit 4)
- CCNA1 (cyclin A1)
- DBF4 (DBF4-CDC7 kinase regulatory subunit)
- SKP2 (S-phase kinase associated protein 2)
- H2BC12 (H2B clustered histone 12)
- POLE4 (DNA polymerase epsilon 4, accessory subunit)
- H2AC20 (H2A clustered histone 20)
- H2BC11 (H2B clustered histone 11)
- ADRM1 (ADRM1 26S proteasome ubiquitin receptor)
- POLE2 (DNA polymerase epsilon 2, accessory subunit)
- ANAPC5 (anaphase promoting complex subunit 5)
- PSMD3 (proteasome 26S subunit, non-ATPase 3)
- DNA2 (DNA replication helicase/nuclease 2)
- MCM5 (minichromosome maintenance complex component 5)
- H2BC26 (H2B clustered histone 26)
- H2AC6 (H2A clustered histone 6)
- H2AX (H2A.X variant histone)
- ANAPC2 (anaphase promoting complex subunit 2)
- RFC2 (replication factor C subunit 2)
- CDC45 (cell division cycle 45)
- H2AC18 (H2A clustered histone 18)
- H2BC4 (H2B clustered histone 4)
- H3C8 (H3 clustered histone 8)
- H2AB1 (H2A.B variant histone 1)
- H4C1 (H4 clustered histone 1)
- SKP1 (S-phase kinase associated protein 1)
- UBE2E1 (ubiquitin conjugating enzyme E2 E1)
- PSMD8 (proteasome 26S subunit, non-ATPase 8)
- PSMB4 (proteasome 20S subunit beta 4)
- MCM7 (minichromosome maintenance complex component 7)
- ORC1 (origin recognition complex subunit 1)
- POLE (DNA polymerase epsilon, catalytic subunit)
- UBB (ubiquitin B)
- ORC6 (origin recognition complex subunit 6)
- POLD1 (DNA polymerase delta 1, catalytic subunit)
- H2BC17 (H2B clustered histone 17)
- PRIM1 (DNA primase subunit 1)
- PSMA2 (proteasome 20S subunit alpha 2)
- PSMD14 (proteasome 26S subunit, non-ATPase 14)
- POLD2 (DNA polymerase delta 2, accessory subunit)
- PSMD7 (proteasome 26S subunit, non-ATPase 7)
- FEN1 (flap structure-specific endonuclease 1)
- PSMB7 (proteasome 20S subunit beta 7)
- RBX1 (ring-box 1)
- PSMA5 (proteasome 20S subunit alpha 5)
- PSMC3 (proteasome 26S subunit, ATPase 3)
- MCM3 (minichromosome maintenance complex component 3)
- ANAPC10 (anaphase promoting complex subunit 10)
- GINS3 (GINS complex subunit 3)
- PRIM2 (DNA primase subunit 2)
- MCM8 (minichromosome maintenance 8 homologous recombination repair factor)
- FZR1 (fizzy and cell division cycle 20 related 1)
- PSMC5 (proteasome 26S subunit, ATPase 5)
- GMNN (geminin DNA replication inhibitor)
- CDC6 (cell division cycle 6)
- PSMA7 (proteasome 20S subunit alpha 7)
- ANAPC15 (anaphase promoting complex subunit 15)
- ORC2 (origin recognition complex subunit 2)
- H2AC14 (H2A clustered histone 14)
- RFC5 (replication factor C subunit 5)
- POLD3 (DNA polymerase delta 3, accessory subunit)
- PSMB1 (proteasome 20S subunit beta 1)
- PSMB2 (proteasome 20S subunit beta 2)
- ORC4 (origin recognition complex subunit 4)
- PSMA3 (proteasome 20S subunit alpha 3)
- UBC (ubiquitin C)
- PSMA4 (proteasome 20S subunit alpha 4)
- PSMD6 (proteasome 26S subunit, non-ATPase 6)
- PSMD12 (proteasome 26S subunit, non-ATPase 12)
- RFC1 (replication factor C subunit 1)
- PSMD1 (proteasome 26S subunit, non-ATPase 1)
- RPA2 (replication protein A2)
- PSMC2 (proteasome 26S subunit, ATPase 2)
- H2BC1 (H2B clustered histone 1)
- H2AJ (H2A.J histone)
- H2AZ2 (H2A.Z variant histone 2)
- ANAPC4 (anaphase promoting complex subunit 4)
- PSMA6 (proteasome 20S subunit alpha 6)
- CDC7 (cell division cycle 7)
- GINS4 (GINS complex subunit 4)
- CUL1 (cullin 1)
- POLA1 (DNA polymerase alpha 1, catalytic subunit)
- GINS1 (GINS complex subunit 1)
- KPNA6 (karyopherin subunit alpha 6)
- H2BC12L (H2B clustered histone 12 like)
- CDC23 (cell division cycle 23)
- CDC26 (cell division cycle 26)
- UBE2D1 (ubiquitin conjugating enzyme E2 D1)
- KPNB1 (karyopherin subunit beta 1)
- PSMB5 (proteasome 20S subunit beta 5)
- RPA4 (replication protein A4)
- CCNE2 (cyclin E2)
- ORC3 (origin recognition complex subunit 3)
- PSMD11 (proteasome 26S subunit, non-ATPase 11)
- RFC3 (replication factor C subunit 3)
- PSMC4 (proteasome 26S subunit, ATPase 4)
- H2BC9 (H2B clustered histone 9)
- PSMC1 (proteasome 26S subunit, ATPase 1)
- ANAPC11 (anaphase promoting complex subunit 11)
- H2AC7 (H2A clustered histone 7)
- H3-3A (H3.3 histone A)
- PSMD2 (proteasome 26S subunit ubiquitin receptor, non-ATPase 2)
- PSMD13 (proteasome 26S subunit, non-ATPase 13)
- POLE3 (DNA polymerase epsilon 3, accessory subunit)
- PSMB3 (proteasome 20S subunit beta 3)
